Gene set: arthritis, rheumatoid; coronary artery disease; crohn disease; crohn's disease; diabetes mellitus type ii; diabetes mellitus, insulin-dependent; diabetes mellitus, type 1; diabetes mellitus, type 2; hypertension; rheumatoid arthritis
Species: Homo sapiens
Database: Harmonizome dataset GAD Gene-Disease Associations
Description: disease cluster belonging to disease group immune (Genetic Association Database)
Set type: disease
Association: gene-disease associations curated from genetic association studies
Measurement: genetic association by data aggregation from genome-wide association and other genetic association studies

Genes (33):
- ZFAT (zinc finger and AT-hook domain containing)
- EIF4H (eukaryotic translation initiation factor 4H)
- PTPN22 (protein tyrosine phosphatase non-receptor type 22)
- ERBB3 (erb-b2 receptor tyrosine kinase 3)
- PTGER4 (prostaglandin E receptor 4)
- TDRD9 (tudor domain containing 9)
- ZNF300 (zinc finger protein 300)
- BSN (bassoon presynaptic cytomatrix protein)
- CDKN2B (cyclin dependent kinase inhibitor 2B)
- ZDHHC1 (zDHHC palmitoyltransferase 1)
- OLIG3 (oligodendrocyte transcription factor 3)
- NAA25 (N-alpha-acetyltransferase 25, NatB auxiliary subunit)
- ZFAND6 (zinc finger AN1-type containing 6)
- ADAD1 (adenosine deaminase domain containing 1)
- KLHDC1 (kelch domain containing 1)
- HJV (hemojuvelin BMP co-receptor)
- POFUT2 (protein O-fucosyltransferase 2)
- FAM135A (family with sequence similarity 135 member A)
- TSBP1 (testis expressed basic protein 1)
- NR2F2 (nuclear receptor subfamily 2 group F member 2)
- FBXO38 (F-box protein 38)
- ABLIM1 (actin binding LIM protein 1)
- CLEC1B (C-type lectin domain family 1 member B)
- NOD2 (nucleotide binding oligomerization domain containing 2)
- NDST3 (N-deacetylase and N-sulfotransferase 3)
- IL23R (interleukin 23 receptor)
- HMGCS2 (3-hydroxy-3-methylglutaryl-CoA synthase 2)
- ZGPAT (zinc finger CCCH-type and G-patch domain containing)
- OS9 (OS9 endoplasmic reticulum lectin)
- PSRC1 (proline and serine rich coiled-coil 1)
- RNPEPL1 (arginyl aminopeptidase like 1)
- AARD (alanine and arginine rich domain containing protein)
- M1AP (meiosis 1 associated protein)
